TAP1 (Homo sapiens): relations recorded in MSigDB transcription factor motif sets

TAP1 has its expression controlled by IRF1; IRF2; IRF7; IRF8.